Organism: Bos taurus
Source: Gene Ontology annotations
Aspect: biological process
Evidence codes: ISS sequence or structural similarity

Genes annotated directly (1):
- PARN (poly(A)-specific ribonuclease): involved in, ISS

GO term: box H/ACA sno(s)RNA 3'-end processing
Any process involved in forming the mature 3' end of a box H/ACA RNA molecule.
Identifier: GO:0000495
Synonyms: box H/ACA RNA 3' end processing
Parent terms: is a sno(s)RNA 3'-end processing; is a box H/ACA sno(s)RNA processing
